deep blastomere
Danio rerio, ZFIN single-gene phenotypes, by affected structure or process

Cells (completely cleaved), located underneath the superficial blastomeres and internal to the marginal blastomeres.

Identifier: ZFA:0001473
Synonyms: deep blastomeres
Parent terms: is a blastomere
Aspect: zebrafish anatomy

Genes whose perturbation gives this phenotype (1):
- hs2st1a (heparan sulfate 2-O-sulfotransferase 1a): (cellular adhesivity) AB + MO2-hs2st1a ZDB-PUB-120227-9; (circular) AB + MO2-hs2st1a ZDB-PUB-120227-9; (circular) AB + MO1-hs2st1a ZDB-PUB-120227-9; 1 more
